# phospholipid catabolic process

Organism: Caenorhabditis elegans
Source: Gene Ontology annotations
Aspect: biological process
Evidence codes: IBA biological aspect of ancestor; IEA electronic annotation

The chemical reactions and pathways resulting in the breakdown of phospholipids, any lipid containing phosphoric acid as a mono- or diester.

Genes annotated directly (2):
- plc-3 (1-phosphatidylinositol 4,5-bisphosphate phosphodiesterase gamma plc-3): involved in, IEA
- pld-1 (Phospholipase): involved in, IBA

Further genes annotated to more specific terms (10):
abhd-12, asm-1, asm-2, asm-3, F37A4.1, gpcp-1, gpcp-2, ipla-1, plc-1, R05D11.9

Identifier: GO:0009395
Synonyms: phospholipid breakdown; phospholipid catabolism; phospholipid degradation
Parent terms: is a phospholipid metabolic process; is a lipid catabolic process; is a organophosphate catabolic process
Child terms with annotated genes: sphingomyelin catabolic process (4); glycerophospholipid catabolic process (7)
